# VUM4 neuron

Organism: Drosophila melanogaster
Source: FlyBase phenotype annotations (phenotypic class, or the anatomical structure affected)

Genes whose perturbation gives this phenotype (1):
- repo (reversed polarity): repo<EX84> PMID:7768175; repo<00692> PMID:7768175; repo<EX52> PMID:7768175
